# T helper 1(Th3) cell, Undefined

Organism: Mus musculus
Source: CellMarker 2.0
Tissue: Undefined
Condition: normal

Marker genes (1):
- Cxcr3 (C-X-C motif chemokine receptor 3): experiment (PMID 33462455)

Cell Ontology: CL:0000545
Papers: A fresh look at the T helper subset dogma . Nature immunology 2021 (PMID 33462455)
